FHL3 (Homo sapiens): relations recorded in curated interaction databases

FHL3 interacts with A1CF (IntAct/BioGRID) [PMID 25416956]; AATK (IntAct/BioGRID) [PMID 35384245]; ACTB (HPRD) [PMID 12704194]; ADAM15 (IntAct/BioGRID) [PMID 25416956]; ADAMTSL4 (IntAct/BioGRID/HPRD) [PMID 16189514]; ADNP (BioGRID) [PMID 33961781]; AIMP2 (IntAct/BioGRID/HPRD) [PMID 16189514, 21516116, 25416956, 27107012, 32296183, 32814053]; AMBP (IntAct/BioGRID) [PMID 25416956]; AMH (BioGRID) [PMID 33961781]; AMOTL1 (IntAct/BioGRID) [PMID 26186194, 28514442, 33961781]; ANKHD1 (IntAct/BioGRID) [PMID 27107012]; ARHGEF10 (BioGRID) [PMID 32296183]; ARID5A (IntAct/BioGRID) [PMID 32296183]; ASCL4 (IntAct/BioGRID) [PMID 32296183]; ATF6 (BioGRID) [PMID 33961781]; ATOH1 (BioGRID) [PMID 27542412]; ATXN2 (BioGRID) [PMID 33961781]; AURKAIP1 (IntAct/BioGRID) [PMID 29568061]; BAAT (IntAct) [PMID 31515488]; BARX2 (IntAct/BioGRID) [PMID 32296183]; BRD1 (BioGRID) [PMID 31753913]; BRIP1 (IntAct/BioGRID) [PMID 26186194, 28514442, 33961781]; C1orf94 (IntAct/BioGRID) [PMID 32296183]; CAMKK1 (IntAct/BioGRID) [PMID 32707033]; CAPZB (BioGRID) [PMID 35271311].
FHL3 interacts with CASS4 (IntAct/BioGRID) [PMID 32296183]; CBX8 (IntAct/BioGRID) [PMID 32296183]; CCAR1 (IntAct/BioGRID) [PMID 26186194, 28514442, 33961781]; CCDC198 (IntAct/BioGRID) [PMID 25416956, 32296183]; CCND3 (BioGRID) [PMID 30217970]; CDC25B (HPRD) [PMID 12681290]; CDC25C (BioGRID) [PMID 28094252]; CDC42EP1 (IntAct/BioGRID/HPRD) [PMID 16189514]; CDKN1A (BioGRID) [PMID 30217970]; CDKN2D (BioGRID) [PMID 30217970]; CFTR (IntAct) [PMID 36012204]; CHEK2 (BioGRID) [PMID 28094252]; CIMAP1B (IntAct/BioGRID) [PMID 32296183]; CLCN2 (BioGRID) [PMID 26871637]; CNNM3 (IntAct/BioGRID) [PMID 21516116, 25416956, 32296183]; CNOT7 (BioGRID) [PMID 30217970]; COBL (IntAct/BioGRID) [PMID 26186194, 28514442, 33961781]; CORO1A (IntAct/BioGRID) [PMID 21988832]; CREB1 (BioGRID) [PMID 11046156]; CREB5 (IntAct/BioGRID) [PMID 32296183]; CRIP3 (IntAct/BioGRID) [PMID 32296183]; CRYBA2 (IntAct/BioGRID) [PMID 32296183]; CSF1 (IntAct/BioGRID) [PMID 25416956]; CTBP2 (IntAct/BioGRID/HPRD) [PMID 12556451, 27107012]; CUL3 (BioGRID) [PMID 35563538].
FHL3 interacts with CUL4B (BioGRID) [PMID 33961781]; CYSRT1 (IntAct/BioGRID) [PMID 32296183]; DCDC2B (IntAct/BioGRID) [PMID 25416956, 32296183]; DDX39A (BioGRID) [PMID 32393512]; DLGAP4 (IntAct/BioGRID) [PMID 32296183]; DMRT3 (IntAct/BioGRID) [PMID 32296183]; DPPA4 (BioGRID) [PMID 26687479]; DUSP10 (BioGRID) [PMID 28675297]; DUX4L9 (IntAct/BioGRID) [PMID 26816005]; E2F8 (IntAct/BioGRID) [PMID 25416956]; ECT2 (BioGRID) [PMID 22990118]; EFCAB12 (IntAct/BioGRID) [PMID 25416956]; EIF4EBP2 (BioGRID) [PMID 30217970]; ELP1 (BioGRID) [PMID 35831314]; EPHA10 (IntAct/BioGRID) [PMID 25416956]; EPM2AIP1 (IntAct/BioGRID) [PMID 25416956]; ERBB2 (IntAct/BioGRID) [PMID 35384245]; ERBB3 (IntAct/BioGRID) [PMID 31980649, 35384245]; EXOSC1 (BioGRID) [PMID 30217970]; EXOSC5 (BioGRID) [PMID 30217970]; EYA4 (BioGRID) [PMID 28675297]; EZH2 (BioGRID) [PMID 27634302]; FADS6 (IntAct/BioGRID) [PMID 32296183]; FAM110A (IntAct/BioGRID) [PMID 32296183]; FAM222B (IntAct/BioGRID) [PMID 32296183].
FHL3 interacts with FAM90A1 (IntAct/BioGRID) [PMID 25416956, 31515488, 32296183]; FAM98C (BioGRID) [PMID 33961781]; FBXL18 (IntAct/BioGRID) [PMID 25416956]; FGFR3 (IntAct/BioGRID) [PMID 33961781, 35384245]; FGFR4 (IntAct/BioGRID) [PMID 35384245]; FHL2 (IntAct/BioGRID/HPRD) [PMID 11046156, 11135358]; FLT1 (IntAct/BioGRID) [PMID 35384245]; FLT3 (IntAct/BioGRID) [PMID 35384245]; FLT4 (IntAct/BioGRID) [PMID 35384245]; FOS (BioGRID) [PMID 27107012]; FOSL2 (IntAct/BioGRID) [PMID 25416956, 31515488]; FOXK1 (BioGRID) [PMID 33961781]; FOXN4 (IntAct/BioGRID) [PMID 27107012]; GARIN6 (IntAct/BioGRID) [PMID 25416956]; GATA1 (IntAct/BioGRID) [PMID 27107012]; GATA2 (IntAct/BioGRID) [PMID 25416956, 31515488]; GBX2 (BioGRID) [PMID 33961781]; GCM2 (IntAct/BioGRID) [PMID 25416956, 25910212, 29892012, 31515488, 32296183]; GUCD1 (IntAct/BioGRID) [PMID 32296183]; HAPLN2 (IntAct/BioGRID) [PMID 32296183]; HCFC1 (IntAct/DIP) [PMID 16624878]; HIF1A (BioGRID) [PMID 23086815]; HIPK1 (IntAct/BioGRID) [PMID 25416956, 26186194, 28514442, 32296183, 33961781]; HIPK2 (BioGRID) [PMID 33961781]; HOXA1 (IntAct/BioGRID) [PMID 32296183].
FHL3 interacts with HSF2BP (IntAct/BioGRID) [PMID 32296183]; HSPA8 (IntAct/BioGRID) [PMID 29568061]; HTT (IntAct) [PMID 32814053]; HYAL2 (IntAct/BioGRID) [PMID 25416956]; HYCC1 (IntAct/BioGRID) [PMID 26871637]; IHO1 (IntAct/BioGRID) [PMID 27107012]; IKZF3 (IntAct/BioGRID) [PMID 27107012]; ITGA7 (BioGRID/HPRD) [PMID 15117962]; ITGB5 (IntAct/BioGRID) [PMID 32296183]; JUN (IntAct) [PMID 25609649]; KANK2 (IntAct/BioGRID) [PMID 32296183]; KCTD3 (IntAct/BioGRID) [PMID 26186194, 28514442, 33961781]; KDM2A (BioGRID) [PMID 33961781]; KIAA1671 (BioGRID) [PMID 33961781]; KIDINS220 (IntAct/BioGRID) [PMID 32296183]; KIRREL2 (IntAct/BioGRID) [PMID 25416956, 32296183]; KLF12 (IntAct/BioGRID) [PMID 32296183]; KLF3 (IntAct/BioGRID) [PMID 12556451, 25416956, 27107012, 30217970, 31515488, 32296183]; KLF8 (HPRD) [PMID 12556451]; KPRP (IntAct/BioGRID) [PMID 27107012]; KRTAP12-1 (IntAct/BioGRID) [PMID 25416956, 32296183]; KRTAP12-2 (IntAct/BioGRID) [PMID 25416956, 32296183]; KTI12 (IntAct/BioGRID) [PMID 25416956]; LARP4B (IntAct/BioGRID) [PMID 26186194, 28514442, 33961781]; LASP1 (IntAct/BioGRID/HPRD) [PMID 16189514].
FHL3 interacts with LATS2 (IntAct/BioGRID) [PMID 27107012]; LHB (IntAct/BioGRID) [PMID 32296183]; LMO2 (IntAct/BioGRID) [PMID 25416956]; LMO4 (IntAct/BioGRID) [PMID 32296183]; LNX1 (IntAct/BioGRID/HPRD) [PMID 16189514, 29892012]; LNX2 (IntAct/BioGRID) [PMID 27107012]; MAP7 (BioGRID) [PMID 33961781]; MAP7D2 (IntAct/BioGRID) [PMID 26186194, 28514442, 33961781]; MAPK1 (HPRD) [PMID 14729955]; MED15 (IntAct/BioGRID/HPRD) [PMID 16189514]; MMP14 (IntAct/BioGRID) [PMID 32296183]; MORF4L1 (BioGRID) [PMID 30217970]; MPZL1 (BioGRID) [PMID 25416956]; MRM3 (IntAct/BioGRID) [PMID 25416956, 32296183]; MRPL27 (IntAct/BioGRID) [PMID 25416956, 32296183]; MRRF (IntAct/BioGRID) [PMID 32296183]; MRTFB (IntAct/BioGRID) [PMID 26186194, 28514442, 33961781]; MSRB3 (IntAct/BioGRID) [PMID 32296183]; MTA1 (BioGRID) [PMID 30217970]; MTUS1 (IntAct/BioGRID) [PMID 26186194, 28514442, 33961781]; MTUS2 (IntAct/BioGRID) [PMID 21516116]; MYBPC1 (BioGRID) [PMID 16407297]; MYBPHL (IntAct/BioGRID) [PMID 25416956]; MYCBP2 (IntAct/BioGRID) [PMID 21653829]; MYOZ3 (IntAct/BioGRID) [PMID 32296183].
FHL3 interacts with MYPOP (IntAct/BioGRID) [PMID 32296183]; MZF1 (HPRD) [PMID 15453830]; NDUFAB1 (IntAct/BioGRID) [PMID 32296183]; NEBL (BioGRID) [PMID 33961781]; NFKBIB (BioGRID) [PMID 21516116]; NPRL3 (IntAct/BioGRID) [PMID 25416956]; NUDCD1 (IntAct) [PMID 29021621]; OBSCN (IntAct/BioGRID) [PMID 32707033]; P4HA2 (IntAct/BioGRID) [PMID 25416956]; PABIR1 (IntAct/BioGRID) [PMID 26186194, 28514442, 33961781]; PABIR2 (IntAct/BioGRID) [PMID 26186194, 28514442, 33961781]; PAK5 (IntAct/BioGRID/HPRD) [PMID 16189514, 31515488]; PATL1 (IntAct/BioGRID) [PMID 25416956, 32296183]; PDGFRA (IntAct/BioGRID) [PMID 35384245]; PHC2 (IntAct/BioGRID/HPRD) [PMID 16189514]; PHF21A (IntAct/BioGRID) [PMID 25416956, 31515488, 32296183]; PIAS1 (BioGRID) [PMID 30217970]; PIERCE1 (IntAct/BioGRID) [PMID 25416956, 32296183]; PKP2 (IntAct/BioGRID) [PMID 32296183, 33961781]; PLEKHA5 (BioGRID) [PMID 26186194, 33961781]; PLEKHF2 (IntAct/BioGRID) [PMID 25416956]; PLEKHG4B (IntAct/BioGRID) [PMID 27107012]; PML (BioGRID) [PMID 26186194, 33961781]; POLR1H (BioGRID) [PMID 25416956]; POM121 (BioGRID) [PMID 33961781].
FHL3 interacts with POM121C (BioGRID) [PMID 33961781]; PPIG (IntAct/BioGRID) [PMID 25416956]; PRDM7 (IntAct/BioGRID) [PMID 24981860]; PRR35 (IntAct/BioGRID) [PMID 32296183]; PRR5L (IntAct/BioGRID) [PMID 32296183]; PTP4A2 (BioGRID) [PMID 27432908]; PTPN6 (IntAct/BioGRID) [PMID 25416956]; QKI (BioGRID) [PMID 30217970]; QRICH1 (IntAct/BioGRID) [PMID 25416956, 32296183, 33961781]; QSER1 (IntAct/BioGRID) [PMID 26186194, 28514442, 33961781]; RAB40B (BioGRID) [PMID 21516116]; RAD21 (IntAct/BioGRID) [PMID 22145905, 25416956, 31515488]; RASL12 (IntAct/BioGRID) [PMID 32296183]; RBM42 (IntAct/BioGRID/HPRD) [PMID 16189514]; RBMS1 (IntAct/BioGRID) [PMID 26186194, 28514442]; RECQL4 (BioGRID) [PMID 33961781]; RFX3 (IntAct/BioGRID) [PMID 25416956, 31515488]; RFX6 (IntAct/BioGRID/HPRD) [PMID 16189514]; RHEBL1 (IntAct/BioGRID) [PMID 21516116, 25416956]; RIGI (BioGRID) [PMID 32513696]; RNF146 (BioGRID) [PMID 34150617]; ROR2 (IntAct/BioGRID) [PMID 35384245]; RPUSD4 (BioGRID) [PMID 32877691]; RSPH14 (IntAct/BioGRID) [PMID 32296183]; RYBP (BioGRID) [PMID 30217970].
FHL3 interacts with SAP30BP (IntAct/BioGRID) [PMID 25416956, 32296183]; SAXO1 (IntAct/BioGRID) [PMID 25416956, 31515488, 32296183]; SAXO4 (IntAct/BioGRID) [PMID 32296183]; SBF2 (IntAct/BioGRID) [PMID 32296183]; SCO1 (IntAct/BioGRID) [PMID 29568061]; SDCBP (IntAct/BioGRID) [PMID 32296183]; SENP6 (IntAct/BioGRID) [PMID 26186194, 28514442]; SETD1A (BioGRID) [PMID 31076518]; SH3GLB2 (BioGRID) [PMID 30217970]; SHE (IntAct/BioGRID) [PMID 32296183]; SHKBP1 (IntAct/BioGRID) [PMID 26186194, 28514442, 33961781]; SLAIN1 (IntAct/BioGRID) [PMID 25416956, 32296183]; SLC25A46 (IntAct/BioGRID) [PMID 25416956, 32296183]; SLC44A3 (IntAct/BioGRID) [PMID 25416956]; SLIRP (IntAct/BioGRID) [PMID 26186194, 28514442]; SLU7 (IntAct/BioGRID) [PMID 32296183]; SMAD2 (BioGRID) [PMID 19139564]; SMAD3 (BioGRID) [PMID 19139564]; SMAD4 (BioGRID) [PMID 19139564]; SNRPB (IntAct/BioGRID) [PMID 32296183]; SNRPC (IntAct/BioGRID) [PMID 32296183]; SNRPG (IntAct/BioGRID) [PMID 25416956, 32296183]; SNW1 (BioGRID) [PMID 26186194]; SPATA8 (BioGRID) [PMID 21516116]; SPMAP2 (IntAct/BioGRID) [PMID 21516116, 31515488, 32296183].
FHL3 interacts with SREBF2 (IntAct/BioGRID) [PMID 20936779]; SRF (BIND/HPRD) [PMID 15610731]; SRGN (IntAct/BioGRID) [PMID 21516116]; STYX (BioGRID) [PMID 27432908]; SUGP2 (BioGRID) [PMID 33961781]; SUPT5H (BioGRID) [PMID 30217970]; SUZ12 (BioGRID) [PMID 27634302]; TANC2 (BioGRID) [PMID 33961781]; TBC1D22B (IntAct/BioGRID) [PMID 32296183]; TES (BioGRID) [PMID 28378594]; TGFB1 (BioGRID) [PMID 27684187]; THAP7 (IntAct/BioGRID) [PMID 32296183]; THSD4 (BioGRID) [PMID 33961781]; THSD7A (BioGRID) [PMID 33961781]; TJAP1 (IntAct/BioGRID) [PMID 26186194, 28514442, 33961781]; TLE5 (IntAct/BioGRID) [PMID 27107012]; TMEM108 (IntAct/BioGRID) [PMID 32296183]; TMEM14B (BioGRID) [PMID 21516116]; TMSB4X (IntAct/BioGRID) [PMID 32296183]; TMX3 (IntAct/BioGRID) [PMID 25416956]; TNS2 (BioGRID) [PMID 28675297]; TOPBP1 (BioGRID) [PMID 30217970]; TRAF3IP2 (IntAct/BioGRID) [PMID 25416956]; TRIM27 (IntAct/BioGRID) [PMID 25416956, 31515488]; TRIM28 (BioGRID) [PMID 29955894].
FHL3 interacts with TRIM33 (BioGRID) [PMID 31753913, 33961781]; TRIP6 (IntAct/BioGRID/HPRD) [PMID 16189514]; TRO (IntAct/BioGRID) [PMID 25416956]; TSGA10IP (IntAct/BioGRID) [PMID 32296183]; TTLL10 (IntAct/BioGRID) [PMID 25416956, 32296183]; TUBA3E (IntAct/BioGRID) [PMID 32296183]; TYK2 (IntAct/BioGRID) [PMID 21516116, 25416956, 32296183]; TYMSOS (IntAct/BioGRID) [PMID 25416956]; UBC (BioGRID) [PMID 16196087]; UBE2I (BioGRID) [PMID 25416956]; UBE2Q1 (IntAct/BioGRID) [PMID 25416956]; VWC2L (IntAct/BioGRID) [PMID 27107012]; WAPL (BioGRID) [PMID 33961781]; WDR25 (IntAct/BioGRID) [PMID 32296183]; WNK1 (BioGRID) [PMID 25416956, 32296183, 33961781]; YPEL3 (BioGRID) [PMID 25416956, 32296183]; YWHAE (BioGRID) [PMID 28094252]; ZBTB21 (IntAct/BioGRID) [PMID 26186194, 28514442, 33961781]; ZCCHC14 (IntAct/BioGRID) [PMID 32296183]; ZFP36 (IntAct/BioGRID) [PMID 27107012]; ZMYM4 (BioGRID) [PMID 33961781]; ZMYM6 (IntAct/BioGRID) [PMID 26186194, 28514442, 33961781]; ZNF417 (IntAct/BioGRID) [PMID 25416956]; ZNF512B (IntAct/BioGRID) [PMID 25416956, 26186194, 28514442, 31515488, 32296183, 33961781]; ZNF587 (IntAct/BioGRID) [PMID 32296183].
FHL3 interacts with ZRANB1 (BioGRID) [PMID 35944360]; ZSWIM9 (BioGRID) [PMID 33961781]; ZYX (IntAct/BioGRID) [PMID 26186194, 28514442, 33961781].
FHL3 is in a complex with CREB1 (CORUM) [PMID 11046156]; FHL2 (CORUM) [PMID 11046156].